Organism: Xenopus tropicalis
Source: Alliance of Genome Resources disease annotations
Evidence codes: IEA electronic annotation

Associated genes (2):
- hint1 (histidine triad nucleotide binding protein 1): implicated via orthology, IEA based on HINT1 (Hsa), HNT1 (Sce)
- hint2 (histidine triad nucleotide binding protein 2): implicated via orthology, IEA based on HNT1 (Sce)

Disease: Gamstorp-Wohlfart syndrome
A syndrome characterized by progressive weakness and atrophy of muscles in feet, legs and hands. In some patients the syndrome also causes decreased sensitivity to touch, heat or cold, particularly in the lower arms or legs.
Identifier: DOID:0050526
Synonyms: acquired neuromyotonia; AUTOSOMAL RECESSIVE AXONAL NEUROPATHY WITH NEUROMYOTONIA; autosomal recessive neuromyotonia and axonal neuropathy; continuous muscle activity syndrome; Continuous Myokymia; continuous myokymias
Parent terms: is a muscular disease; is a syndrome
